Organism: Homo sapiens
Source: Harmonizome dataset NURSA Protein Complexes
Set type: protein complex
Association: protein-protein complex associations by identification of protein in complex recovered using IP-MS
Measurement: protein complex by immuno-precipitation followed by mass spectrometry

Genes (108):
CACNA2D4 RUVBL2 HSPA8 HSPD1 VIM RPL8 NUMA1 DDX5 PRKDC PATL1 DDX41 PBRM1 HSPA5 EIF4A2 DLST HNRNPU YWHAZ HSPA1B SERPINB5 RBBP7 KCNU1 ZNRF2 RPSA EEF1A2 HSPA1L
CLCA2 COIL LAMB1 LGALS7B EXOSC4 RPRD2 MKI67 HSPB1 HSP90AB1 DDB1 POLDIP3 DBT EEF1A1 ACTG1 TUBB6 FHL3 TUBA1C UBQLN4 HSPA2 CHD8 B4GALNT3 RANGAP1 TOP1 CCT6A LYZ
FNBP4 NPM1 ANXA2 RUVBL1 CWC15 HSPA6 CALML5 PCBP1 PKP1 PCMT1 PLEC BMP3 SMARCC2 HSP90AA1 PDHX PIP FLG2 RBM39 ACTG2 NDRG1 TP53BP1 LARS1 FLNA JUP SFN
DCD RARS1 CALML3 SESTD1 RPL7A CREB1 LGALS3 DSG1 TUBB2A TUBB4B DLAT DSP MAD1L1 MYH14 PTBP2 RACGAP1 TOP2A FRMPD3 HNRNPK TUBA3E TUBA4A HNRNPM INTS2 MYH9 RPN2
XRCC5 LMNA CSNK1E DDX17 TUBB MATR3 KPNB1 KHDRBS1

Gene list: BL5947 (ZNRF2)
